Organism: Mus musculus
Source: Enrichr library MGI Mammalian Phenotype Level 4 2024
Set type: genes associated with a phenotype
Resource: http://www.informatics.jax.org/

Genes (9):
Aqp3 Birc3 Ccr6 Foxp3 Il2rg Itgb7 Mir155 Nkx2-3 Rorc

Gene list: Abnormal Gut-Associated Lymphoid Tissue Morphology MP:0002378
